# H3K9ac ES-E14 mm9

Organism: Mus musculus
Source: Enrichr library ENCODE Histone Modifications 2015
Set type: genes marked by a histone modification in a cell type, from ChIP-seq
Resource: http://genome.ucsc.edu/ENCODE/downloads.html

Genes (2000):
1110004F10Rik 1110019D14Rik 1300002E11Rik 1700012B09Rik 1700028E10Rik 1700028I16Rik 1700030J22Rik 1700031P21Rik 1700034P13Rik 1700066M21Rik 1700084E18Rik 1700120K04Rik 1700125G02Rik 1700128F08Rik 1810034E14Rik 1810055G02Rik 2210408F21Rik 2310009B15Rik 2310011J03Rik 2310022A10Rik 2310034G01Rik 2310057M21Rik 2310069G16Rik 2610020C07Rik 2610307P16Rik
2700099C18Rik 2810001G20Rik 2810025M15Rik 2900009J06Rik 2900097C17RIK 3110001I22RIK 3110021A11Rik 3110070M22Rik 3300002I08Rik 4732416N19Rik 4930429B21Rik 4930453N24Rik 4930473A02Rik 4930483J18Rik 4930503L19Rik 4930509E16Rik 4930511A02Rik 4930520O04Rik 4930525G20Rik 4930544D05Rik 4930549G23Rik 4931419H13Rik 4933427E11Rik 5031439G07Rik 5730455P16Rik
6430548M08Rik 6530402F18Rik 9530080O11Rik A230056P14Rik A630066F11Rik A930016O22Rik AA465934 Aadat Aak1 Aasdh Aatf Abat Abca3 Abcb4 Abcb6 Abcc10 Abcf3 Abhd1 Abhd4 Abi2 Acap3 Acbd3 Acbd4 Accsl Acer2
Acot12 Acot2 Acox1 Acox3 Acsf2 Acsf3 Actr1a Actr3b Acvr1 Adad2 Adam12 Adam23 Adamts10 Adamtsl1 Adamtsl5 Adck1 Adcy5 Adgrg2 Adgrg6 Adgrv1 Adk Adora1 Adprm Adrb2 AF357399
AF529169 Aftph Agbl4 Agl Ago4 Agpat5 Agtr1b AI197445 AI429214 AI597479 Aifm2 Aimp1 AK129341 Ak3 Ak8 Akap19 Akap8 Akna Akr7a5 Akt1 Alcam Aldh1a3 Aldh3a2 Aldh5a1 Aldoa
Alg10 Alg12 Alg6 Alk Alkbh5 Amacr Amn1 Amt Amz2 Anapc1 Anapc2 Ankef1 Ankib1 Ankrd13b Ankrd13c Ankrd26 Ankrd29 Ankrd37 Ankrd60 Anks3 Anln Ano2 Ano9 Ap1s3 Ap2b1
Apbb1ip Apex2 Apmap Apob Appl2 Aqp5 Arap3 Arfgap1 Arfgef3 Arfip2 Arfrp1 Arhgap18 Arhgap20 Arhgap27os3 Arhgap31 Arhgap35 Arhgap42 Arhgef10 Arhgef16 Arhgef28 Arhgef5 Arih2 Ark2n Arl1 Arl4d
Armc2 Armc9 Arnt2 Arrb1 Arsg Asb7 Asf1a Asic1 Bnc1 Aste1 Asxl1 Atad3a Atg10 Atg12 Atg13 Atoh7 Atosb Atp11c Atp12a Atp5mg Atp6v0e2 Atp6v1d Atp8b5 Atpsckmt Atrip
Atrnl1 AU041133 Aurka AW146154 AW554918 AY074887 B230208H11Rik B230217C12Rik B330016D10Rik B3galnt2 Bace2 Bad Baiap2l1 Barx2 Batf3 Bbs12 Bbs5 Bbs9 BC016579 BC023829 BC026585 BC029722 BC031181 BC052040 Bcap29
Bcas2 Bcdin3d Bcl2 Bcl9l Bend7 Bhmt2 Bicc1 Bik Bin3 Blvra Blzf1 Bmp8b Bmper Bmpr1a Bmyc Bnip2 Bod1 Bola2 Bphl Bpi Brca2 Brcc3 Brd9 Brdt Brf1
Brinp2 Brme1 Brsk2 Btbd19 Btn1a1 Bub1 Bud13 Bysl C130026L21Rik C130036L24Rik C1d C920021L13Rik Ca13 Ca8 Cabp7 Cacna1h Calcoco1 Calcoco2 Calm2 Card19 Carinh Caskin1 Casp7 Casp9 Cav2
Cbl Cbll1 Cbln2 Cbx4 Cby1 Ccbe1 Ccdc134 Ccdc138 Ccdc15 Ccdc160 Ccdc174 Ccdc47 Ccdc51 Ccdc61 Ccdc66 Ccdc83 Ccdc87 Ccdc88a Ccdc9 Ccdc97 Cckbr Ccnb1ip1 Ccnj Ccnt2 Ccs
Cct3 Ccz1 Cd151 Cd274 Cd46 Cd47 Cd55 Cdc14a Cdc14b Cdc20 Cdc23 Cdc37l1 Cdc42bpb Cdc42ep3 Cdc73 Cdca5 Cdca7l Cdip1 Cdk2 Cdk20 Cebpa Cebpzos Celsr1 Cemip2 Cenatac
Cenpn Cep128 Cep250 Cep350 Cep68 Cep83os Cept1 Cerkl Cert1 Cetn3 Cetn4 Cfap100 Cfap298 Cfap300 Cfap410 Cfap43 Cfap45 Cfap74 Cfap91 Cgrrf1 Chac2 Chchd4 Chd2 Chek2 Chga
Chmp1b Chmp2b Chn1 Chp1 Chrd Chrnb1 Chst13 Chtf8 Ciao1 Ciao2a Cib1 Cidea Cited2 Ckmt1 Cks2 Clcn3 Clcn4 Cldn18 Cldn3 Clip1 Clip3 Clmn Cln6 Clstn3 Cmklr2
Cmtm8 Cmtr2 Cnksr2 Cnn1 Cnot2 Cnot4 Cnot8 Cntn5 Cntrl Coa5 Coa7 Cobll1 Cog5 Col16a1 Col6a6 Col8a2 Commd10 Commd6 Commd9 Copb2 Cope Cops7a Cops8 Cox10 Cox11
Cox16 Cox18 Coxfa4 Coxfa4l3 Cpne2 Cpne7 Cpne8 Cpsf2 Cpsf4 Cpxm2 Cracdl Crat Crb2 Creb3 Crebrf Crlf3 Crocc Crot Crtc1 Cryga Crygn Csk Csrp2 Ctbp2 Ctdnep1
Ctdspl2 Ctnna1 Cutal Cwc25 Cwf19l1 Cyb561 Cyb5r2 Ahrr Cyp27a1 Cyp4v3 Cyyr1 Czib D130017N08Rik D130043K22Rik D17H6S53E D5Ertd579e Dab1 Dach2 Dagla Dapk2 Dbr1 Dcaf12 Dcaf17 Dcdc2b Dctn1
Dcun1d1 Dcun1d3 Ddhd2 Ddx25 Ddx5 Ddx59 Ddx6 Decr2 Defb42 Degs2 Dennd4a Dennd6a Dennd6b Depdc7 Deup1 Dgcr6 Dglucy Dhdds Dhrs11 Dhrs13 Dhrs4 Dhrs7 Dhtkd1 Dhx30 Dhx34
Dicer1 Dido1 Dipk1a Dipk1c Dipk2a Dis3l2 Disc1 Dlg4 Dlx1 Dlx4 Dmc1 Dmrta2 Dmtf1 Dmxl1 Dna2 Dnaaf4 Dnaaf8 Dnah7a Dnaja1 Dnaja2 Dnaja3 Dnaja4 Dnajb14 Dnajc18 Dnajc21
Dnajc27 Dnajc28 Dock10 Dok7 Dpf2 Dph1 Dppa5a Dpy19l3 Dpysl3 Dram1 Drc1 Drd5 Drgx Drosha Dsc3 Dtl Dus4l DUSP13 Dusp14 Dusp15 Dusp23 Dusp3 Dusp6 Dync2h1 Dync2i1
Dzip3 E030030I06Rik E130006D01Rik E130304I02Rik E2f7 Eapp Ebi3 Ebpl Ecd Echdc1 Echdc3 Eci3 Edf1 Edn3 Eea1 Eed Efcab7 Efcc1 Efemp2 Efhd2 Efnb1 Eftud2 Egflam Egln1 Ehhadh
Eif1 Eif2b4 Eif2s3x Eif2s3y Eif3i Eif4e3 Elapor2 Ell Eloc Elovl1 Elovl2 Elp4 Elp5 Emc10 Emc3 Emc7 Emc9 Eme1 Emilin2 Emsy Entpd4 Eola1 Epha3 Epha5 Ephb6
Ephx1 Epn3 Eps15l1 Erbin Erc1 Ercc3 Erg28 Erh Eri2 Erp44 Esf1 Espn Esyt2 Etf1 Etfa Ethe1 Etohd2 Ets1 Etv1 Etv6 Evl Exd1 Exo5 Exoc2 Exoc3
Exosc1 Exosc8 F2r Fabp3 Fads2 Fam110c Fam114a1 Fam114a2 Fam13c Fam178b Fam199x Fam222a Fam25a Fam53b Fam76a Fanca Fancd2 Far2 Farsb Fas Fau Fbxl12os Fbxl8 Fbxo25 Fbxo8
Fbxw4 Fbxw5 Fchsd2 Fdxr Fem1b Fermt2 Fgf5 Fggy Fgr Fhl1 Fhl2 Fibcd1 Fibin Ficd Filip1 Fkbp14 Fkbp6 Fkbp8 Flot2 Flvcr2 Flywch2 Fndc3c1 Fndc5 Fnip2 Foxj2
Foxr1 Fpgt Fra10ac1 Frmpd1 Frrs1 Fsd1l Ftx Fundc2 FUT10 Fxr2 Fzd4 G2e3 G3bp1 Gabra2 Gabrr1 Gal3st4 Galnt13 Galnt4 Galnt6 Galnt9 Gan Gata4 Gata6 Gatc Gbe1
Gcc2 Rgs16 Gdf10 Gdf7 Gemin6 Gemin7 Gfpt1 Ggact Ggn Ggnbp1 Ghr Ghsr Gins1 Gipc3 Gldn Gli3 Glmn Glt8d2 Glyr1 Cycs Gm10190 Gm11837 Gm13034 Gm13238 Gm14204
Gm14403 Gm15760 Gm16023 Gm16386 Gm1653 Gm16675 Gm16677 Gm16845 Gm16861 Gm16894 Gm19466 Gm20556 Gm2381 Gm266 Gm2762 Gm4349 Gm5113 Gm5134 Gm5617 Gmds Gnai1 Gng8 Golga1 Golm2 Gopc
Gosr2 Got1 Gpalpp1 Gpam Gpn2 Gpr101 Gpr146 Gpr153 Gpr156 Gpr180 Gpr3 Gpr37 Gpr83 Gprasp3 Gprin1 Gprin2 Gprin3 Gpsm2 Greb1 Grik2 Grip2 Gripap1 Grtp1 Gsap Gstm2
Gstp1 Gt(ROSA)26Sor Gtf2a1l Gtf2e1 Gtf3c2 Gtpbp2 Gucy1a2 Gusb H2-D1 H2-L H2-Q1 H2ac13 H2ac25 H2ac6 H2az1 H2bc18 H2bc22 H3c7 H4c14 Hacl2 Hadh Hadhb Hagh Hbegf Hck
Hcrtr2 Hddc3 Hdhd3 Hdhd5 Hdlbp Hebp2 Hectd1 Hectd2 Herc1 Hgsnat Hhipl1 Higd2a Hinfp Hirip3 Hmbox1 Hmcn1 Hmgcll1 Hmgcr Hmgn2 Hnrnph1 Hnrnpul1 Hook3 Hormad1 Hoxd13 Hpse
Hrh1 Hrk Hs2st1 Hs3st1 Hs3st4 Hs3st6 Hs6st3 Hsd17b11 Hsdl2 Hsp90b1 Hspa12b Hspb6 Htatsf1 Htt Hunk Hyls1 Iars1 Iars2 Icam1 Icam4 Ifih1 Ifit2 Ifngr2 Ifnlr1 Ift22
Ift38 Ift57 Ift70a1 Ift88 Igf2bp1 Igsf10 Ikbkb Ikbkg Ikzf5 Il12rb2 Il1rap Il20ra Il4ra Il6st Immp1l Inafm1 Ino80d Insig1 Ints15 Ipo9 Iqcb1 Iqck Irak1bp1 Irak3 Ireb2
Irs3 Isg20l2 Ist1 Isy1 Itgb8 Itih5 Itpa Itprip Iws1 Jade2 Jpx Junb Kank2 Kash5 Kazn Kbtbd12 Kbtbd3 Kbtbd6 Kbtbd7 Kcnab2 Kcnc2 Kcng3 Kcnh3 Kcnh6 Kcnj2
Kcnk15 Kcnn4 Kcnq1 Kctd16 Kdm4d Kdr Khdrbs2 Kif18b Kif20a Kif20b Kif2a Kif3a Kif3b Kif4 Kif6 Kiss1r Sco1 Klf10 Klf11 Klhdc10 Klhl18 Klhl32 Klk8 Kmt2a Kras
Kremen1 Krit1 Krt222 Krt83 Ky Kyat1 Lacc1 Lama3 Lamtor4 Large1 Larp1 Larp1b Larp7 Lclat1 Ldhal6b Lekr1 Letm1 Letm2 Letmd1 Lgi3 Lgr6 LHFP Lhpp Liat1 Lig3
Lima1 Lims2 Lin7b Llgl1 Lman2l Lmbr1 Lmbr1l Lmf2 Lmo4 Loxl4 Lpar1 Lrguk Lrif1 Lrpap1 Lrrc3 Lrrc34 Lrrc61 Lrrc8b Lrrc8c Lrrd1 Lrriq3 Lrrk1 Lrrk2 Lta Ltbr
Lurap1 Lxn Lyar Lypd6 Lypd6b Lysmd2 Lztr1 M1ap Macf1 Mad2l2 Man1b1 Man2a1 Man2b2 Man2c1 Manba Manbal Maneal Mansc1 Map1a Map2k3 Map2k6 Map3k11 Map3k5 Map3k9 Map9
Mapk12 Mapk15 Mapk6 Mapk7 Mapkbp1 Ebf3 Marchf10 Marchf11 Marchf3 Marchf8 Mark4 Mast2 Mat2a Matcap2 Matn3 Mboat2 Mcc Mcf2l Mcm3ap Mcm8 Mcoln3 Mcph1 Mcur1 Mdh1 Mdk
Me2 Me3 Med14 Med21 Meg3 Megf10 Mei4 Meiob Meis3 Memo1 Met Mettl17 Mettl18 Mettl3 Mettl8 Mfap3 Mgst1 Mgst3 Mia2 Mib2 Mical2 Micu2 Micu3 Mindy4 Mir129-2
Mir142 Mir181d Mir1907 Mir1932 Mir1956 Mir291b Mir301b Mir326 Mir34b Mir375 Mir3968 Mir5103 Mir5108 Mir5126 Mir677 Mir760 Mir9-3 Mirlet7i Mis12 Mis18a Mixl1 Mknk1 Mlkl Mlycd Mmp11
Mmp16 Mmp28 Mmut Mns1 Mogs Morc2b Mpc1 Mpdu1 Mpp4 Mpz Mpzl3 Mrc2 Mre11a Mrfap1 Mroh5 Mrpl1 Mrpl27 Mrpl46 Mrpl50 Mrpl53 Mrps11 Mrps16 Mrps26 Mrps28 Mrps35 Msantd2
Msh3 Msrb3 Mst1 Mt2 Mta2 Mtbp Mterf3 Mtf1 Mtfr2 Mthfd1 Mtmr7 Mtus1 Mtus2 Mtx2 Myl12b Myo16 Myo3a Myo5a Myo9b N28178 Nacc2 Nadsyn1 Nae1 Naga Nagk
Nanog Nap1l4 Ncam2 Ncapg2 Ncaph2 Ncdn Nckap1 Ncoa7 Ncstn Ndel1 Ndor1 Drg1 Ndrg2 Ndrg4 Ndufa1 Ndufa10 Ndufa13 Ndufa2 Ndufaf2 Ndufaf5 Ndufb2 Ndufb5 Ndufv2 Necab1 Nectin2
Nedd4l Nek5 Nek7 Nell1 Nemp1 Neo1 Neurl1a Neurl1b Nfat5 Nfatc1 Nfatc2 Nfe2 Nfe2l1 Nfil3 Ngrn Niban1 Nicol1 Nipa2 Nipal4 Nipbl Nipsnap3a Nkrf Nkx3-1 Nlrp5-ps Noct
Nod2 Noto Npb Nphs1 Npl Npr2 Nprl3 Nr3c2 Tec Nradd Nrip1 Nrip3 Nrm Nrp1 Nrp2 Nrsn1 Nsmce1 Nsrp1 Nsun3 Nt5c2 Nt5dc3 Nt5e Nudt9 Nuf2 Nufip1
Nup133 Nup188 Nup210 Nup42 Nup58 Nupr1 Nvl Nxf1 Nxph2 Oas1c Oasl1 Oaz2 Oga Olfm1 Olfml2b Onecut1 Opcml Orc1 Osbp2 Osgepl1 Osgin2 Osmr Ostf1 Otub1 Otud4
P2rx4 P2rx5 P2rx6 P2ry2 P4ha2 P4hb Pacs1 Pacsin1 Padi4 Paics Pak1ip1 Pak3 Panx2 Paox Papolb Paqr5 Parg Parp2 Parp4 Pcdha11 Pcdhga10 Pcdhga6 Pcid2 Pcolce2 Pdcd2
Pde11a Pde1b Pdgfa Pdk3 Pdlim4 Pdp1 Pdss2 Pdzd11 Pear1 Pecam1 Pecr Penk Per2 Pet100 Pex13 Pex2 Pex3 Pex5 Pfdn6 Pgap2 Pgcka1 Pgm3 Pgm5 Pgp Pgpep1 Pgpep1l
Phf19 Phka1 Phlda2 Phospho1 Phospho2 Phpt1 Phtf1os Phyh Pibf1 Pigg Pigu Pik3ap1 Pik3c2a Pikfyve Pip4k2a Pitpna Pitrm1 Pkd1l3 Pkd2l2 Pkdcc Pkia Pkn2 Pkn3 Pkp1 Pla2g1b
Pla2r1 Plaat5 Plbd1 Plcd3 Plcxd2 Plek2 Plekhg6 Plekhh2 Plekhm1 Plekhm2 Plekhm3 Plekhn1 Plekho1 Plgrkt Plin2 Plk1 Plod1 Plppr1 Plppr5 Pls1 Ccn3 Plxnc1 Pm20d1 Pms1 Pno1
Pnpla8 Pofut2 Polr2j Polr3f Pom121 Pop1 Pot1a Ppfibp1 Ppia Ppic Ppig Ppp1cc Ppp1r12a Ppp1r12c Ppp1r13b Ppp1r3f Ppp1r42 Ppp2ca Ppp2r1b Ppp2r5b Ppp2r5c Ppp4c Ppwd1 Prag1 Prdm6
Prelid2 Prelid3a Prelid3b Prep Prex1 Prkaa2 Prkag2 Prkag3 Prkar2a Prkcd Prkcq Prkcz Prkg2 Prkrip1 Prmt2 Prok2 Prom2 Prorp Prr3 Prrg2 Prss23 Prss38 Prss42 Cap1 Prxl2b
Psen1 Psip1 Psmb7 Psmd3 Psme1 Ptcd1 Ptcd2 Ptgis Ptgr2 Ptpdc1 Ptpn12 Ptpn18 Ptpn23 Ptprd Ptprr Ptprz1 Ptrhd1 Pum3 Pus7l Pvalb Pxmp4 Pygo2 Pyurf Qrfp Qrfprl
Qser1 Qsox1 Qtgal R3hdm4 Rab11fip4 Rab13 Rab18 Rab21 Rab27a Rab33b Rab3ip Rab40b Rab5b Rab6b Rabepk Rabgef1 Rabl2 Rabl3 Rabl6 Rad1 Rad9a Rala Ralyl Ramac Ramp3
Ranbp1 Rap1b Rap1gap Rap1gap2 Rap2c Rapgef6 Rapgefl1 Rasgef1a Rasl10a Rasl11b Rasl12 Rasl2-9 Rassf5 Rbfa Rbis Rbl1 Rbm18 Rbm34 Rbm43 Rbm6 Rbm7 Rbms2 Rbpms2 Rcan3 Rcl1
Rcor3 Rcsd1 Pan2 Recql Recql4 Reep6 Rel Relb Rell2 Reln Retsat Rev3l Rexo1 Rflnb Rgl1 Rgs12 Rhbdl1 Rhcg Rhebl1 Rhoa Rhou Ric1 Ric3 Ric8b Rassf4
Ring1 Riok3 Rita1 Rnd2 Rnf10 Rnf113a1 Rnf122 Rnf20 Rnf214 Rnf227 Rnf40 Rnf7 Rnft1 Rnmt Romo1 Rpain Rpf1 Rpf2 Rps27l Rps4l Rps4x Rpusd4 Rragc Rsbn1l Rsl1
Rsph1 Rspo1 Rspo3 Rspo4 Rsrp1 Rwdd2a S100a13 Sack1f Samd4 Samd5 Sap30bp Sap30l Sar1a Sar1b Sash1 Sass6 Sbspon Scaf11 Scaper Scarna2 Scg3 Scn3b Scrib Scrn3 Scrt2
Sct Scube2 Sdc3 Sdf2 Sdhc Sec11a Sec22c Sec24c Sec31a Sec61a1 Sema5a Septin11 Septin7 Septin9 Serac1 Serf1 Serpini1 Sertad4b Sestd1 Setd1a Setd4 Setd7 Setdb1 Sez6l Aig1 Sf3b6
Sft2d2 Sfxn4 Sgcb Sgcd Sgo2b Sh2d3c Sh3bgr Sh3bgrl2 Sh3bp5 Sh3rf1 Shf Shisa6 Shisa9 Shroom1 Shroom2 Siah1a Siah1b Sim2 Sirt4 Ski Skil Skor1 Slc13a3 Slc15a1 Slc16a12
Slc17a5 Slc18b1 Rfc1 Slc1a1 Slc1a6 Slc25a16 Slc25a32 Slc25a36 Slc25a4 Slc25a40 Slc25a53 Slc26a5 Slc29a3 Slc2a8 Slc31a1 Slc32a1 Slc34a2 Slc35a3 Slc35a4 Slc35a5 Slc35e1 Slc35f2 Slc36a4 Slc38a11 Slc38a12
Sat2 Slc39a6 Slc47a2 Slc49a3 Slc4a11 Rft1 Slc60a1 Slc60a2-ps1 Slc66a1 Slc67a1 Slc6a1 Slc6a2 Slc6a20a Slc6a6 Slc7a6os Slc7a8 Slc9a2 Slc9a7 Slco4c1 Slf2 Slfn5 Slx4ip Smad2 Smad9 Smarca4
Smarca5-ps Smarcal1 Smarcc1 Smc2 Smco1 Smg1 Smg6 Smim30 Smim43 Smim8 Smpdl3b Smug1 Smyd4 Snap29 Snf8 Snord38a Snrnp27 Snrnp40 Snrnp48 Snrpc Snrpe Snx14 Snx3 Snx4 Snx6
Snx7 Socs1 Sorcs2 Spag5 Spast Spata7 Spats2l Spcs1 Spdya Speg Spesp1 Spi1 Spmip4 Spn Spsb4 Sptan1 Sptlc1 Srcin1 Srsf10 Srsf2 Ssbp2 Ssh2 Ssu72 St3gal6 St6gal2
Stac Stam Stard4 Stard6 Stat2 Stat5b Steap1 Stk10 Stk24 Stk31 Stk32a Stk32c Stk33 Stox2 Strip2 Stx12 Stx5a Stx8 Stxbp2 Stxbp5 Sult2b1 Sun1 Suox Supt6 Sv2a
Swi5 Syce1l Syk Syndig1l Synpo2 Synrg Syt16 Syt2 Syt5 T2 Tab3 Tacc3 Tada2b Taf1b Taf2 Taf3 Tapbpl Tapt1 Tars3 Tatdn2 Tbc1d1 Tbx6 Tc2n Tcaim Tcf15
Tcf25 Tcf4 Tcim Tcp11l1 Tctn2 Tdrd3 Tdrd5 Tdrp Tekt1 Tent5b Tex22 Tex30 Tex46 Tfb2m Tfpi Tfpt Tgfa Tgfbi Tgm2 Tha1 Thbs4 Them4 Thnsl1 Thrsp Thsd1
Thumpd3 Timm21 Tln1 Tlr3 Tm9sf1 Tm9sf3 Tmc8 Tmco1 Tmed5 Tmem106c Tmem107 Tmem123 Tmem128 Tmem130 Tmem131 Tmem132c Tmem139 Tmem143 Tmem150a Tmem154 Tmem164 Tmem168 Tmem169 Tmem178 Tmem184a
Tmem184b Tmem200c Tmem203 Tmem219 Tmem230 Tmem234 Tmem235 Tmem44 Tmem45a Tmem45b Tmem51 Tmem51os1 Tmem65 Tmem98 Tmub1 Tnfaip6 Tnfrsf11a Tnfrsf11b Tnfrsf1a Tnfsf9 Tnks2 Tnpo3 Tomm6 Tomt Top1mt
Topbp1 Tox3 Lcp1 Tpd52l2 Tpk1 Tprkb Tpt1 Tradd Traf5 Trak1 Trak2 Trappc2l Trex1 Trf Trh Triap1 Trim27 Trim39 Trim62 Triml2 Trip11 Trip13 Trip6 Trmt2b Trmt61a
Trp53cor1 Trp53inp2 Trp53rkb Trp73 Trpa1 Trpm6 Trrap Tsc1 Tsc22d2 Tsen2 Tsix Ttc21b Ttc22 Ttc27 Ttc33 Ttc8 Ttf2 Tubb3 Tubb4b Tubd1 Tube1 Tubg2 Tubgcp3 Tug1 Tut1
Tut7 Tvp23a Txn2 Txndc11 Tyw3 Tyw5 U2af1l4 U2af2 Uba6 Ubald1 Ube2e2 Ube2e3 Ube2f Ube2j1 Ube2k Ube2l6 Ube2ql1 Ube2r2 Ubl7 Ublcp1 Ubr4 Ubr7 Ucp1 Ufd1 Ufsp2
Ugcg Ugdh Uggt2 Ugt8a Unc50 Unc5a Upf2 Upf3a Upk2 Urah Uros Usb1 Usp16 Usp18 Usp20 Usp25 Usp42 Utp25 Utp4 Uxs1 Vamp3 Vamp4 Vangl1 Vars2 Vaultrc5
Vcan Vdac3 Vdr Vegfc Vgll3 Vipr2 Vps13b Vps16 Vps25 Vps26b Vps33a Vps37c Vps50 Vstm2a Vsx2 Was Washc1 Washc2 Wdfy2 Wdr41 Wdr45b Wdr72 Wdr73 Wdr74 Wdr83
Wdr86 Wdr93 Wipf1 Wipf2 Wipi2 Wnk4 Wnt10a Wnt2 Wsb2 Wwc2 Xkr4 Xpa Xrcc1 Xrcc5 Yaf2 Yes1 Yipf6 Ypel3 Ythdc2 Zbtb2 Zbtb40 Zbtb49 Zbtb7c Zbtb9 Zc3h13
Zc3hc1 Zcwpw1 Zdhhc2 Zer1 Zfand5 Zfas1 Zfc3h1 Zfp1 Zfp110 Zfp133-ps Zfp14 Zfp2 Zfp207 Zfp266 Zfp300 Zfp341 Zfp35 Zfp369 Zfp382 Zfp385a Zfp385b Zfp389 Zfp395 Zfp40 Zfp426
Zfp457 Zfp459 Zfp488 Zfp512b Zfp52 Zfp54 Zfp558 Zfp575 Zfp592 Zfp595 Zfp639 Zfp641 Zfp658 Zfp689 Zfp709 Zfp729a Zfp760 Zfp777 Zfp787 Zfp800 Zfp820 Zfp830 Zfp874b Zfp9 Zfp935
Zfp938 Zfp94 Zfp948 Zfp953 Zfp983 Zfp985 Zfp994 Zfpm1 Zfyve16 Zfyve19 Zfyve21 Zkscan2 Zmat1 Zmym4 Znfx1 Znhit3 Zpr1 Zswim5 Zswim8 Zw10 Zyg11a Zzz3
